AVOBENZONE
Homo sapiens, DGIdb

Targets (4):
- APEX1 (apurinic/apyrimidinic endodeoxyribonuclease 1): DTC
- KAT2A (lysine acetyltransferase 2A): DTC
- RECQL (RecQ like helicase): DTC
- TDP1 (tyrosyl-DNA phosphodiesterase 1): DTC
